# transcription factor TFIIK complex

Organism: Gallus gallus
Source: Gene Ontology annotations
Aspect: cellular component
Evidence codes: IBA biological aspect of ancestor; IEA electronic annotation

A transcription factor complex that forms part of the holo TFIIH complex. In Saccharomyces/human, TFIIK contains Ccl1p/Cyclin H, Tfb3p/MAT1 and Kin28p/CDK7.

Genes annotated directly (3):
- CCNH (cyclin H): part of, IEA; IBA
- MNAT1 (MNAT1, CDK activating kinase assembly factor): part of, IEA
- CDK7 (cyclin dependent kinase 7): part of, IEA; IBA

Identifier: GO:0070985
Synonyms: TFIIK complex
Parent terms: is a RNA polymerase II transcription regulator complex; part of transcription factor TFIIH holo complex
